Organism: Escherichia coli K-12
Source: Gene Ontology annotations
Aspect: molecular function
Evidence codes: IDA direct assay

Genes annotated directly (1):
- tsx (nucleoside-specific channel-forming protein Tsx): enables, IDA PMID:2458926

GO term: nucleoside-specific channel forming porin activity
Enables the energy independent passage of nucleoside, sized less than 1000 Da, across a membrane. The transmembrane portions of porins consist exclusively of beta-strands which form a beta-barrel. They are found in the outer membranes of Gram-negative bacteria, mitochondria, plastids and possibly acid-fast Gram-positive bacteria.
Identifier: GO:0015471
Parent terms: is a nucleoside transmembrane transporter activity; is a porin activity
